Transcription factor: RAX (retina and anterior neural fold homeobox)
Species: Homo sapiens
Database: ChEA3 tissue library, skin
Content: genes co-expressed with the factor in samples of this tissue

Co-expressed genes (300):
AVPR1B, PNLIPRP2, RP11-554D14.4, RPL7P3, BMP15, AC009969.1, RP11-434D2.8, RP11-359P18.8, RP11-97F8.1, RP11-583F24.4, RP11-12D5.2, AC097499.2, OR52P2P, FECHP1, GXYLT1P2, KB-226F1.5, SDR42E1P5, GSTA6P, AC152010.1, MTND5P40, RP11-61G24.1, FLYWCH1P1, DEFB126, RP11-323I14__A.1, SPINT3,
RP11-585F1.8, OR52B1P, VN1R6P, RP11-691F15.1, TRAV1-1, CCDC42, ALLC, ACTL7B, GAPDHP54, IGHV7-81, RGS21, TOPORSLP, H2AB1, RP1-85D24.1, DUX4L19, SPATA31D3, PPP1R26P4, DUX4L18, NECAP1P1, COL6A4P2, IGLCOR22-1, RP11-846F4.11, SLC4A9, RP11-857B24.2, GPR31,
RARRES2P11, CROCCP1, CH507-254M2.5, CHCT1, SLC22A24, RP11-1E11.1, RP11-278C7.2, GAB4, RP11-495P10.4, TEKTL1, PHB1P2, CLUHP10, MLNR, RESP18, MTND1P5, SNAPC5P1, AC103564.6, DUX4L17, SIGLEC21P, MTND5P4, RP11-118M12.2, RP11-539D10.2, RP11-109E12.4, IGHVIII-20-2, RP11-640A1.4,
HLA-S, CLUHP8, AP000567.27, OR51A9P, ADAM24P, RP11-955H22.4, AC005178.1, OR4A2P, RP11-505P4.5, CHMP1AP1, SLC6A18, CTD-2027G2.1, FTH1P27, DEFB113, DUX4L33, RP11-776A13.2, OR2B8, NEUROD4, RP11-44N17.2, RP11-690C23.5, RP11-503I22.2, SERPINA2, ADIG, UPK3A, OR5AC4P,
GUCY2GP, MYADML2, OR4H12P, HMGB3P13, OR7E86P, OR5AC1, RBMXL2, RP11-768G7.1, RP11-179D22.1, CEACAM16, FSCB, UROC1, SLC9B1P4, C20orf202, OR52I1, VN1R5, PTCHD3P2, SPATA31D2P, RP11-242C24.3, RP11-536C10.19, CICP19, CICP18, OR2T2, CICP16, FAM27E2,
CTD-2537I9.19, ENO1P2, TRIM50, HSPE1P16, IGLL3P, FIGLA, CYP11B1, RP11-501M7.1, CTD-2501O3.2, POTEB3, OR51C4P, RP11-598D12.4, RP11-698E18.1, LMX1A, POLR3KP2, DMRTC1B, RP13-726E6.2, DRD5, TBXT, OR8A1, GAD2, EIF4BP4, OR2A4, TM4SF5, OR10AD1,
RPS7P2, TARDBPP1, WIZP1, GNAT3, IL27, TEKT5, BTNL3, RP11-719L21.1, RP11-182E14.1, OR7E108P, TSPY6P, RP11-690C23.4, RP11-474C8.3, CTBP2P6, RP11-265D20.1, RP3-380C13.2, SCGB1D4, GUSBP12, OR6C68, CFHR2, SLC7A15P, FAM201B, OR4C12, PGLYRP2, AC092568.1,
CORO7-PAM16, WI2-2118C23.2, SALL4P2, OR52K1, CATSPER4, FEN1P1, THAP12P8, DEFT1P2, OR51A8P, RP11-496I2.7, RP11-272M24.2, FAM177A1P1, HMGB3P32, ACTL9, RP11-408E5.6, RP11-25D10.2, CYP2C44, RP11-613H2.1, FAM30C, LLNLF-173C4.1, BPIFA3, ARF1P2, MTND5P8, OR4K12P, OR6B1,
RPS3AP35, RFPL4AP1, OR12D1, RP11-38O23.7, GRXCR2, MTND1P4, RP11-709P2.1, CR848007.5, KRT8P46, MTCO3P2, RP11-807E13.3, CROCC, MSGN1, SPMIP7, PABPC1P13, SNX18P24, RP11-281P11.1, EPX, FAM90A8, RP11-77B22.1, OR4N2, CST5, NKAIN1P1, IL4, RBPJL,
ADAM21P1, RP11-973N13.2, RP13-395E19.4, TEX101, NXPE2, C2orf78, RP11-402P6.13, AL121657.4, RAP1GAP, ADAM3B, ELOA3P, KRT18P2, KRT18P48, HAPLN2, RP11-62G11.1, SLC8A2, PPP3R2, NHERF4, HMGCLL1, DOCK11P1, DUX4, CCDC154, MCF2L, AC002069.6, RP11-30H9.1,
CPO, FUT5, ACSM5P1, AC006987.6, KRT18P67, RP11-1081L13.3, GKN2, CICP3, PRPS1L1, EBAG9P1, CTC-507E2.2, RP11-511I11.2, CYP2G1P, SLC34A1, RP11-136I13.2, RP11-126O22.8, HIGD1AP13, CTD-2302E22.1, SNX18P2, OLIG2, RP11-452K20.1, MYBPH, IGBP1P3, RP11-244B22.7, DRC11L,
CYP2AB1P, AHSG, VWC2L, KRT18P5, MYO9B, RP11-178L8.4, NPM2, FOSL1P1, OPTC, MROH2B, RP11-536P16.5, RP11-17M15.2, TBC1D3P2, OR1K1, RP11-350J20.9, TDRD10, COL24A1, MTCO3P9, RP3-382I10.3, AKR1C5P, RP11-529J17.1, NEUROD6, CT476828.20, MTND3P22, ZDHHC20P4
